Gene list: Gestational trophoblastic tumor
Species: Homo sapiens
Database: Enrichr library Rare Diseases GeneRIF Gene Lists
Set type: genes associated with a disease
Resource: https://www.ncbi.nlm.nih.gov/gene/about-generif

Genes (140):
ABCB5, ADA, ADAM12, ADAM19, ADAMTS4, ADAMTS5, AFP, AKT1, ANG, APC, ASCL2, ATG4B, BCL2, BCL2A1, BDNF, BGN, CAT, CD274, CD44, CD74, CDH1, CDKN1B, CDKN1C, CDKN2A, CEACAM1,
CEACAM5, CEBPB, CGB3, CLDN1, CLDN4, CRP, CSK, CTLA4, DCD, DCN, DLL1, EBAG9, EGFR, EPHA1, EPHA4, EPO, EPOR, ERBB2, ERBB4, ERV3-1, ERVFRD-1, ERVW-1, FAS, FASLG, FASN,
FLT1, FUT4, GATA3, GKN1, GKN2, GPC3, HIF1A, HMOX2, HPSE, HSPA5, HTRA1, HYMAI, ID1, IDO1, IGF2, IGF2BP3, IL10, IL18, INHA, INSR, ITGB1, KHDC3L, KIF7, KISS1, KIT,
LAMP2, LEP, LEPQTL1, LEPR, LINC00261, MGAT4A, MIR21, MIR34A, MIR517A, MIR517B, MIR518B, MIRLET7I, MKI67, MMP2, MMP9, MTHFR, MYC, NANOG, NFKBIA, NLRP2, NLRP5, NLRP7, NME1, NOS3, NTRK2,
PAEP, PAK1, PARK7, PCBP1, PDCD1, PGF, PIBF1, POU5F1, PPARG, PPM1A, PPP1R13B, PRKAR1A, PROCR, PSCA, PSMB9, PTEN, REL, RELA, RFC2, SALL4, SERPINB5, SERPINB9, SIGLEC6, SNAI2, SOX2,
SPP1, SRGAP2, STAT3, STAT5A, TGFB1, TIMP2, TJP1, TP53, TP53BP2, TP63, TWIST1, VEGFA, WNT11, ZBTB16, ZEB1
